# Synaptic vesicle, readily releasable pool

Organism: Homo sapiens
Source: Enrichr library Jensen COMPARTMENTS
Set type: proteins located in a subcellular compartment
Resource: http://compartments.jensenlab.org/

Genes (76):
EBF1 DUT SNAPIN SHF OTOF ADAM8 EXOSC1 RIMS1 ERAS HVCN1 RALA TIMP3 LRPAP1 HSPD1 EXOSC7 OPN1LW LDB3 SWI5 FOLH1 BRD1 PTCRA ERC1 AQR SV2B KLK3
MYLK3 CHGA SNAP25 CD151 SFR1 HSA-MIR-132-3P HCK RAB35 SYT1 SV2A AGBL2 TXNL4B PGLYRP1 STK10 PDCD11 RIOK1 BSN CDKN2B UBR5 PDIA6 STXBP5 HSA-MIR-124-3P HAND2 MBNL1 CACNA1D
ADAR AKAP13 PAPOLG FOXH1 UNC13B RFK SYT2 CAGE1 PPFIA3 PPP1R14A RRP12 SHC4 PPFIA1 ADA HM13 TMC6 PDHX KLK2 PTS MEN1 TMPRSS2 REXO4 MRS2 CAV2 GREM2
RRBP1
